Organism: Escherichia coli K-12
Source: Gene Ontology annotations
Aspect: molecular function
Evidence codes: IBA biological aspect of ancestor; IDA direct assay; IEA electronic annotation

Genes annotated directly (2):
- mutT (8-oxo-dGTP diphosphatase): enables, IDA PMID:1309939; IDA PMID:15850400; IDA PMID:23481913; IDA PMID:9311918; 2 more
- nudG (5-hydroxy-CTP diphosphatase): enables, IBA

GO term: 8-oxo-7,8-dihydrodeoxyguanosine triphosphate pyrophosphatase activity
Catalysis of the reaction: 8-oxo-7,8-dihydrodeoxyguanosine-triphosphate (8-oxo-dGTP) + H2O = 8-oxo-7,8-dihydrodeoxyguanosine phosphate (8-oxo-dGMP) + diphosphate. 8-oxo-dGTP is the oxidised form of the free guanine nucleotide and can act as a potent mutagenic substrate for DNA synthesis causing transversion mutations. 8-oxo-dGTPase hydrolyses 8-oxo-dGTP to its monophosphate form to prevent the misincorporation of 8-oxo-dGTP into cellular DNA.
Identifier: GO:0035539
Synonyms: 8-oxo-7,8-dihydro-2'-deoxyguanosine 5'-triphosphate pyrophosphohydrolase activity; 8-oxo-7,8-dihydro-deoxyguanosine triphosphate pyrophosphatase activity; 8-oxo-7,8-dihydrodeoxyguanosine triphosphatase activity; 8-oxo-dGTP pyrophosphohydrolase activity; 8-oxo-dGTPase activity
Parent terms: is a nucleoside triphosphate diphosphatase activity
